aplasia/hypoplasia of fingers
Homo sapiens, Harmonizome dataset HPO Gene-Disease Associations

Small/hypoplastic or absent/aplastic fingers. (Human Phenotype Ontology, HP_0006265)

Link: http://compbio.charite.de/hpoweb/showterm?id=HP:0006265
Set type: phenotype
Association: gene-phenotype associations by mapping disease genes to disease phenotypes
Measurement: association by data aggregation

Genes (152):
SALL4, OFD1, FGFR2, FLNA, FANCD2, COL2A1, GGCX, LETM1, PTHLH, NSD2, BRCA2, CHST3, BMP2, TP63, FANCB, H19, RPS6KA3, WDR35, CTSK, TFAP2A, GATA1, SHH, EDA2R, EDA, BCR,
WNT5A, FANCA, MAPK1, IFT122, STAMBP, ZBTB16, DOCK6, NOTCH1, SLX4, RBBP8, ESCO2, EVC2, DHCR7, PTCH1, WNT10B, CHD7, ARID1B, LMBR1, CHN1, ARHGAP31, PTCH2, MIR17HG, RIPK4, CUL7, JAG1,
POC1A, RUNX2, NOG, HESX1, FGFR3, PUF60, DHODH, NSUN2, SMARCA4, FANCC, ZMPSTE24, KDM5C, ZBTB20, EIF2AK3, GRIP1, LIG4, MIPOL1, TRPS1, ACVR1, FGFR1, EOGT, KCNJ8, PTEN, DOLK, MGP,
RECQL4, SF3B4, IRX5, CHRNA1, ARSL, FGF10, NFIX, ERCC4, CHRND, IHH, ACAN, RMRP, RPL26, HOXA13, PORCN, BMPR1B, IFT43, SMAD4, SLC26A2, GDF5, SUFU, EVC, HOXD13, GNAS, FAM111A,
ZDHHC15, CHRNG, ABCA12, FANCE, ALOX12B, KMT2D, BMP4, SMARCE1, EIF4A3, PALB2, COL10A1, ARID1A, RBPJ, PCNT, FRAS1, PHF6, GJA1, MEGF8, RAD51C, RB1, NELFA, FIG4, TBX5, ROR2, LRP4,
CLCN7, TRPV4, ABCC9, NIPBL, PIGL, LMNA, COMP, PIGV, CRKL, FREM2, SEMA3E, MASP1, SETBP1, TBC1D24, SMARCB1, BRIP1, KMT2A, WNT7A, GPC3, RPS19, CANT1, TBX3, SOX11, WDR19, BCOR,
NOTCH2, SMOC1
